Organism: Homo sapiens
Source: Harmonizome dataset DISEASES Text-mining Gene-Disease Association Evidence Scores
Set type: disease
Association: gene-disease associations from automated text-mining of biomedical literature
Measurement: association by text-mining

Genes (73):
EVL, SST, F2, ALB, RAB3D, GOT1, AFP, GOT2, ALPG, ALPP, ALPL, HIVEP1, TUBGCP4, FBL, JMJD6, FBLL1, UTP4, GLTP, PGRMC1, SLC35B4, SERPINC1, BCHE, TUBE1, F5, GAST,
MAN2C1, POMP, NR1D1, ATP12A, ATP4A, PROS1, F8, F7, SRCIN1, TCEA1, WRNIP1, PTPRE, GGT1, GLG1, BIN2, F3, GCG, PTP4A1, GPR148, CCDC27, CYTIP, DMRTA1, WRAP73, XPR1, OR4F29,
BID, AVP, ADH7, HINT1, HP, SLC50A1, HPR, CAND2, SERPINF2, CHMP2A, HRH2, OR6B2, BLOC1S6, SEMG1, TRIM37, PLG, LST1, SLC4A4, APLNR, PGC, F13A1, TOX, AGTR1

Gene set: esophageal varix
